microRNA set: DCAKD
Species: Homo sapiens
Database: miEAA, NPInter mature

microRNAs (13):
- hsa-miR-1252-5p
- hsa-miR-1275
- hsa-miR-1303
- hsa-miR-149-3p
- hsa-miR-185-3p
- hsa-miR-1909-3p
- hsa-miR-3125
- hsa-miR-423-3p
- hsa-miR-4274
- hsa-miR-4283
- hsa-miR-491-3p
- hsa-miR-575
- hsa-miR-661
